Organism: Mus musculus
Source: Gene Ontology annotations
Aspect: cellular component
Evidence codes: IDA direct assay; IEA electronic annotation; ISO sequence orthology

Genes annotated directly (12):
- Akr1b1 (aldo-keto reductase family 1 member B): located in, ISO
- Ank2 (ankyrin 2, brain): is active in, IDA PMID:16687515
- Cldn19 (claudin 19): located in, IDA PMID:15883201
- Cntnap1 (contactin associated protein-like 1): located in, IEA
- Cntnap2 (contactin associated protein-like 2): located in, IEA
- Jam3: located in, IDA (part of sciatic nerve) PMID:18048693; IDA (part of myelinating Schwann cell; part of sciatic nerve) PMID:21097846
- Kcna2 (potassium voltage-gated channel, shaker-related subfamily, member 2): located in, IEA
- Marveld2 (MARVEL (membrane-associating) domain containing 2): located in, IDA (part of myelinating Schwann cell; part of sciatic nerve) PMID:21097846
- Nfasc (neurofascin): located in, IDA (part of sciatic nerve) PMID:18048693
- Sirt2 (sirtuin 2): located in, IDA PMID:16933150; ISO; IEA
- Sptan1 (spectrin alpha, non-erythrocytic 1): is active in, IDA PMID:16687515
- Sptbn2 (spectrin beta, non-erythrocytic 2): is active in, IDA PMID:16687515

GO term: paranodal junction
A highly specialized cell-cell junction found in vertebrates, which forms between a neuron and a glial cell, and has structural similarity to Drosophila septate junctions. It flanks the node of Ranvier in myelinated nerve and electrically isolates the myelinated from unmyelinated nerve segments and physically separates the voltage-gated sodium channels at the node from the cluster of potassium channels underneath the myelin sheath.
Identifier: GO:0033010
Synonyms: axoglial septate junction; paranodal axoglial junction; paranodal septate junction
Parent terms: is a cell-cell junction
